Organism: Homo sapiens
Source: CellMarker 2.0
Tissue: Submandibular gland
Condition: normal

Marker genes (2):
- ABCG2 (ATP binding cassette subfamily G member 2 (JR blood group)): experiment (PMID 18688650)
- CD34 (CD34 molecule): experiment (PMID 21998334)

Cell type: Stem cell, Submandibular gland
Cell Ontology: CL:0000034
Papers: Comparative analysis of ABCG2-expressing and label-retaining cells in mouse submandibular gland. Cell and tissue research 2008 (PMID 18688650) | A novel aldehyde dehydrogenase-3 activator leads to adult salivary stem cell enrichment in vivo. Clinical cancer research : an official journal of the American Association for Cancer Research 2011 (PMID 21998334)
